Kinase: BUB1 (BUB1 mitotic checkpoint serine/threonine kinase)
Species: Homo sapiens
Database: KEA3, STRING library
Content: functional partners from STRING

Associated proteins (1582):
CENPO, CCT5, E2F8, TAF5L, E2F2, GGH, MAD2L1, ANAPC4, SLC2A6, TMTC3, RPS6KA1, PDGFRB, MYT1L, LTA4H, TEDC2, TRIB3, ZP2, FOXO1, PI3, ANK3, DMWD, CCNE1, ERCC2, CDKN2AIP, RRM2B,
SEH1L, CETN1, CD2, EML3, IFIT1B, MFAP2, UBR2, HAT1, NUDCD1, HMGA1, DYNLL2, BIRC7, PDGFA, CCNT2, TRIM69, MYH4, CHCHD3, RUMY2, INS, REV3L, KNSTRN, KIF3A, ARHGEF4, UNC119, H3C15,
TUBA1A, HEATR1, CREB3, UCHL5, BRWD3, CDKN1C, MIS12, MYH1, PFDN4, CEP152, TTC16, ATE1, BORA, TBX3, TTC33, H3-7, CSNK2A2, GCNA, TTC12, KIF18B, H1-0, MSH5, MYH11, TOP2B, MAPRE3,
DHFR2, HSF1, CLASP2, SNRPD1, CDCA7, ZGRF1, RNASE3, CCT6A, PPP2R5D, IFIT3, CDK15, B4GALT1, MTOR, MAGEA3, MYH7B, WDR5, TTK, TMTC2, RGS20, NCAPG2, PLK5, CLASRP, NUP93, WDR20, ARRB1,
TAF4B, RAD54L, NPHP1, DNMT1, SLC2A12, PLCZ1, MYC, ZSCAN5DP, BIVM-ERCC5, BIRC3, MYO1B, WDR33, DYNC1LI2, RFESD, ZSCAN5A, RECQL4, MYH10, REEP5, ARHGAP32, H2AC21, ARHGAP36, SNTG2, HMGN1, NOP53, PPP1R14B,
RPS6KA2, EZH1, MIS18A, PHIP, HAUS6, CKAP2L, LIN28A, FMO4, NR3C2, H3C3, SHMT2, CTPS1, PCNA, MEIOB, TCF7, TK1, DNAJC2, H2AC12, TMEFF1, HP1BP3, PIK3CA, FKBPL, H2AC17, DESI2, MCM7,
WDR77, RPS6KA3, RHOA, DIAPH3, SKP2, DTL, CDKL3, UNG, KIFC2, CTSV, RANBP2, FBXO5, SMARCA5, ITPKB, NASP, EXO1, PIN1, H2BC9, PLA2G2A, SASS6, CENPB, UBE2T, WEE1, EGF, HGH1,
XPO1, NSD2, BRCA1, POLR2D, ESCO2, MAP2K7, DNAAF4, H4C7, PSMC3IP, CEP192, COL3A1, LIN37, ITGB3BP, SP1, H2BC26, MECP2, STK26, APPBP2, FMN2, AP1B1, ASPN, MCOLN1, DPPA4, H2AX, PLCB4,
CASP3, HIF1A, CKS1B, H2BC17, DUSP1, H1-2, RAD51AP1, RNPEPL1, CD24, H3C2, SLC1A5, CEP72, ERCC5, FMO5, USF1, MSH2, MYH14, GATA3, H4C2, RABL6, H2AB2, CDK8, TBC1D2, CTR9, MYH15,
LMNB1, H4C16, PYDC1, CEP57L1, SPO11, BRD4, SAPCD2, PLCH1, CDR2L, B9D2, NME1, IQGAP1, FAM111B, KIF5A, MGAM, TUBA1B, CEP135, SH3RF2, PAICS, PPP2R1B, AKT1, MAPK10, CEP350, WDR17, KIF21B,
E2F6, TUBB8B, NTS, MYO7B, CDH1, MYO10, DNMT3B, IFIT1, H2AB1, UBR5, CDC45, WRN, IFT25, BIRC5, TADA2B, DEK, FANCB, GMNN, ITGAE, INTS13, SMC1B, TUBAL3, FZR1, CDADC1, PGK1,
PSMD2, TCERG1, AP4B1, FAM170A, BRD2, WFDC1, NOL10, DCTN1, SACK1D, PLCD3, AEBP1, CFAP161, MYO3B, ZNF367, POF1B, TUBB2B, WDR18, MYH7, CETN2, RRP1B, DHRS9, FASLG, PMF1-BGLAP, CCNO, MRPS11,
ADAM17, AHCY, ACTC1, MREG, PRPF31, RFWD3, NCOA4, CDK7, AK5, CTNNA1, NOTCH2, NBN, CCNF, LSP1, TIPIN, NUP188, KIF4B, FGD3, DLGAP3, VPS16, BIRC2, PPM1G, SETD1A, DESI1, CDCA3,
PPP2CA, TMTC1, PSMB2, IFIT5, KIF2C, DLGAP4, RPEL1, ZP4, BOD1, ACTG2, GZF1, MSH4, CCDC77, IRS1, KIF15, WDFY1, SMOX, WDR12, NUP85, SFXN1, PCLAF, ARIH2, CDH17, MYBL2, POTEE,
ANAPC11, PIK3CG, NOTCH1, KIF20A, CDCA5, FAN1, PDS5B, KIF26A, PRP4K, MCM4, CCNI, LIG1, CDK4, H1-8, PLK3, UBE2S, ATAD1, PRDM9, RBL2, SH3BP2, CSTF3, POLA1, ADAM15, CDC25A, MCM10,
TPX2, CEP44, AFP, BRWD1, SUV39H2, NUP155, MMS22L, CEP164, TBL2, TXK, LHX2, MAGI3, ENDOG, AUNIP, TTC8, MYCN, H3-3A, CIB3, FLT3LG, CXCL8, LATS1, MYO5B, RECQL, EME1, ANLN,
RET, ANAPC10, IPO4, ANAPC1, TRIP13, RBX1, CDC26, SMC2, SNRPA1, PPP2R5C, H2AZ2, TUBA3D, TUBA3C, CCNA2, CDC5L, MYL12B, MASTL, CCNH, TEN1-CDK3, TCF19, TRAIP, RBBP4, HAUS4, MCMBP, KIF7,
DEPDC1B, POTEF, FANCC, MYO18B, ETS2, CASP8, CD59, AK9, TBC1D10B, NUSAP1, MDM2, IPO5, TP63, DYNC1H1, RFC1, CDC20B, EHMT2, MTFR2, FANCD2, CEP57, AGRN, H2AC11, FBXO43, UBAP2L, PCNX3,
COL16A1, H2AC20, USP28, CTNNB1, PPP2R1A, E2F1, SVIL, POLA2, KIF4A, HMGA2, SPATA2L, SUMO1, BHLHE40, RPS27, TBC1D31, H4C12, CDK6, CYCS, DYNLL1, UFD1, ODAD4, DES, NIPBL, FAAP24, CLIP2,
MND1, NHERF2, SUCLG2, NEK2, NRAS, SH3RF3, PRKDC, H1-5, HDAC2, RRM2, VRK1, E2F4, MYO1F, YBX2, H2BC11, MUS81, MACROH2A1, ZNF830, VEGFA, NT5DC2, PCNT, TPST1, NAIP, CCDC150, PBK,
POLD3, PIF1, CENPE, ESR1, CSNK2B, APPL1, CEP70, TUBB1, MYO16, CCNB3, PLK4, HNF4A, CDKN3, RECQL5, IGFBP1, MYO15A, RAD21L1, PPP1CB, PPP2CB, H3C10, ARHGEF17, SUV39H1, POTEI, RFC5, MAPRE1,
CUL1, CDKN1B, FBLN7, YBX1, ARHGAP11A, H4C9, SGTA, MMP14, MID1, RPS6KA6, TUBE1, NUP98, TMEM87B, IFT80, NEK1, TOP2A, STAG1, RAD51D, SIRT1, PRIM1, LMNB2, CDC7, CREB3L3, SAAL1, IFT122,
EZH2, NUAK2, PKM, XRCC3, KIF21A, STIL, SAV1, PPP4C, DYNC1I2, CCDC18, EIF2S2, TBPL2, MTHFD1L, H3-4, PLCB2, TRIM71, FOXP1, CCNB1, BUB3, ZW10, CDKN2B, NUCLEOLIN, H4C5, WDR38, TP53I3,
TUBGCP6, RPAP3, NPHP3, XIAP, APEX1, KIF2A, H1-6, SHCBP1, MNAT1, RFC2, TAF5, TNFSF10, PHC3, RMI1, CDK20, NWD2, BCL2A1, POLE, H4C6, KPNA2, IGF2BP3, CHEK2, TUBA4A, TTC28, DMC1,
TTC19, FIRRM, KIFC3, BCL2L1, DTYMK, GMPS, VPS39, STIP1, MSH6, NUDT1, TBC1D10A, ANAPC2, ADAM9, ITPKC, KIFC1, SHC1, BMP15, IGF2BP1, MCM2, H3-5, CENPW, H2AC15, KIF1B, CTBP1, FIGNL1,
IL1RAPL2, RUMY1, ACOT7, KIF25, POLD1, KIF17, ATRIP, MSH3, RAE1, FMR1, RAD17, KIF2B, KAT2B, STAG2, SKA1, CCR2, EP300, SNRPF, DDX11, TUBA8, VCP, NDEL1, BAZ1B, MUSK, STMN1,
SETD1B, GRB2, CDK5RAP2, CPE, BIRC6, TUBA3E, RGPD6, COQ2, TESMIN, HROB, LRR1, GPSM2, TADA2A, KIF24, ASAH2, PLCG2, PASK, CENPF, MMP9, H3C4, ORC4, TSSK4, CKAP5, G2E3, PARP2,
PRAME, PTCH2, SMARCA1, MYO5A, NHERF1, PPP1CC, USP16, ZNF473, EML4, HAUS5, CDX2, CETN3, HMGB1, NUP43, SUGT1, AK1, GEMIN2, CD226, SKA2, UBE2L3, DAXX, CDCA7L, SMC3, ERCC1, UHRF1,
CRK, SDC1, KIF1C, MAD1L1, PPAT, TRIM6, MPHOSPH9, FOXM1, TPST2, IGF1R, RPS20, H2AZ1, HNRNPAB, LYAR, GINS4, CBX3, MAP2K1, SNAP29, WAPL, XRCC6, BRIP1, RHNO1, MYH6, RBBP7, H1-4,
RCC1, ZER1, KIF18A, NOC2L, KIF19, RGPD1, SMARCA4, BIRC8, GATA6, TRIM8, DLG1, ORC2, RBM43, CCNK, RAN, PAX6, PMS2, PSMD5, CENPS, BUB1B, TP73, ZWILCH, PLCE1, CTSL, TUBG2,
REEP4, IQCB1, RNF5, FOXA1, PMCH, PLCH2, XRCC2, RAD21, MCM9, PPARG, NEIL3, ODF2, HSPA4, NUP153, HELLS, H4C14, PSRC1, LIG4, ZC3H6, LSM12, EML1, RB1, LGALS3, H2AC18, KCNJ6,
CHTF18, EML2, DDB1, SPOUT1, TICRR, RPA4, PLK2, E2F5, WDHD1, MAPK1, CHD1, NAA15, TAGLN3, ANAPC15, SGO2, TGFB1, MERTK, CENPU, CCNP, POTEH, ARHGAP19, CDH13, MCM6, AOPEP, BGN,
RAD51C, CDYL, ERCC6L, SPC24, MLH3, NUDC, RDM1, DLGAP1, CDC25C, RAD51, WNT1, CDC25B, DNAJC15, DVL1, MAU2, TUBB4B, CDC6, PRR11, HMGB2, CCNB2, MXD3, TYR, SPAG5, TUBA1C, MAD2L2,
MMP2, ORC1, E2F3, CILP2, PLCB3, ESCO1, CKS2, WDFY2, NEK10, IGF1, PSMD4, MIF4GD, KNOP1, KIF9, CDC16, MYO6, KNL1, RAB35, MAPRE2, TTC4, SMARCAD1, H2BC15, CHFR, H4C13, TRIM28,
AK2, H3C11, TRIM37, OIP5, LONRF3, MYO1H, NCAPD2, H2BC21, APOA2, HUS1, A1BG-AS1, RANBP1, MYH9, FMO2, GTSE1, APC2, CEP78, RAD52, GNB1L, H2BC5, XRCC5, CPSF3, RPA1, MRE11, SRC,
CHAF1A, RADIL, H2AC25, SMC1A, TPR, CALML6, B4GALT2, H2AC6, SGO1, DONSON, PTK2, CHEK1, WDR37, SMC4, RBL1, CDK2AP2, H2BC1, PDGFRA, MRGBP, NUP35, MTSS2, CAMKMT, FANCE, SYCE2, NISCH,
DUT, EHMT1, MCM3, HNRNPCL1, IFT88, NDC1, CNTLN, PTMA, TUBB, RPS3A, ASF1A, KIF5B, GINS3, INCENP, BLM, CDKN2A, DCTD, RASIP1, WRAP73, TRRAP, GAPDH, NSL1, CDK12, KIF14, H4C8,
LONRF2, TBP, UHRF2, PLCG1, RIGI, GSK3B, MYO1C, MTHFD1, H2AC14, PMAIP1, NFE2L3, CCNG1, GAS2L3, DTWD1, GSPT1, TUBB2A, KDM6A, ZNF76, H3C8, CEP55, KIFAP3, UBE2I, GADD45A, PRC1, ATM,
H2AC16, RNASEH2A, PIK3R1, IARS1, KLC1, ARHGAP11B, AURKC, ZP3, TERT, LIG3, RFC4, SALL4, H3-3B, FCRL1, RFC3, GEN1, TBC1D9, CLIP3, USP44, NEK4, DLGAP5, TRIM24, KIT, PDSS1, POC1A,
PINK1, ADAM19, USP9X, PALB2, CMSS1, TBC1D30, DHX58, CEP120, UBR1, HASPIN, MYO1D, POLQ, SPTSSB, MYL12A, TTF2, KIF22, POLD2, TIMELESS, MCPH1, UBE2E3, DOLPP1, LAMTOR5, FMN1, UBE2E2, TUBB6,
KIF6, JUN, ORC5, GART, SCGB2A1, MELK, LIN9, DBF4, CSE1L, TAOK1, ACTL6A, TTC24, SEM1, LIMS4, MDC1, UBE2C, TOPBP1, ACTA2, SET, KLHL21, PPP6C, BMP2, TEX30, DNAJC9, ARPC3,
DEPDC1, SPDYC, SGTB, CDK5, BMPR1A, RPLP0, TP53BP1, BAG2, TFPI, POLE4, SINHCAF, PFN2, SLC2A10, TRIML2, WDR76, CDK3, RGPD2, PMF1, RPE, MPPE1, HCFC1, ATRX, NUP50, MYO1A, ORC6,
CCNE2, PRKCZ, XPA, CCNT1, NEDD1, CENPT, NOBOX, USP7, ZNF514, MIS18BP1, DHFR, CDC14A, SMC5, NOTCH2NLA, PPP2R2A, DKC1, KIF20B, HMMR, DNA2, CENPC, NUP160, RUVBL1, SPC25, PLEKHH3, EEF1E1,
KLC2, CDKN1A, FANCG, H2AC7, SLC6A4, SPAG1, MYO7A, H2BC3, DARS2, RCC2, TP53, TFDP1, CENPN, AK8, CCDC73, ATAD2, HAUS8, PDK1, ASPM, TUBB4A, BARD1, RANGAP1, STAT3, IQGAP3, CLIP1,
APOBEC3B, CDK1, CDYL2, MAST1, FABP7, MAPK3, PLCL2, PMEL, CLIP4, H2AC1, NUP133, DDX39A, H2AC13, TRIM59, SKP1, PAFAH1B1, ATAD5, AP2B1, KIF5C, ANAPC5, PLCD1, TONSL, LIN54, POC1B, HDAC1,
TFRC, HSPA8, ASAH2B, CFAP44, CENPM, WNT3A, MYH3, NEK6, CDC23, CCDC34, RBBP8, RUMY3, DYNLRB2, SMAD4, CD19, KIF3B, RGPD3, SUPT16H, STOM, IL1RAPL1, KIF16B, NEMP1, TYMS, MYO3A, GALNT12,
TTLL12, PPP1CA, H4C15, MLF1, MPHOSPH8, STN1, HFE, SLC2A13, EIF4EBP1, DDIAS, TDP1, BRK1, CIITA, IL5, LIN28B, MAD2L1BP, EML6, WDTC1, BECN1, TUBD1, TSC2, PUS7, MYO1G, MCM5, CREB3L1,
APC, TAOK2, H4C1, E2F7, STAG3, TET1, PPP2R5A, MCMDC2, AARS1, TROAP, DVL3, CASP9, ARHGEF39, EGFR, H2AC8, ACOXL, NEUROD2, H3C12, BRCA2, MOS, POLM, PTEN, KIF26B, KRAS, H2AC4,
TGFBR1, DKK1, CD274, WDR62, FANCL, ASNS, H4C11, MGME1, CCND3, TOP1, TAF4, COL5A2, TDRD3, ECT2L, MYH8, KLC4, IL4, SRP19, WRNIP1, ACTA1, CCND1, AP3B1, SMC6, NOP56, TTC31,
HSPD1, DYNC1I1, CHAF1B, CUL7, FAM216A, DNAH2, GTSF1, FANCA, ATF4, CDK2, IFNB1, MCL1, MYO9A, TACC3, SLF1, RMI2, FERMT1, PSMB3, VPS72, PLCB1, PRPF19, TUBG1, CDC42EP3, NRDE2, KCNJ11,
CDC14B, MAGI2, ACTL8, KDM6B, EML5, RGPD8, ADM2, NUP107, CDCA2, KNTC1, COL1A1, MAST2, NCAPG, PTK2B, FGF2, CDKN2C, PRMT5, FANCM, ZNF207, PGR, CCDC138, CDC42, NWD1, CIT, KIF13A,
AXIN2, RAD18, H4C3, CSNK2A1, ANP32E, H3C7, GRTP1, UGDH, CMPK1, SPON1, UBASH3B, MYBBP1A, CBX1, PSKH1, PLK1, B3GLCT, NFYB, PLCD4, H1-3, RTEL1, SLBP, CASK, ILF3, CIP2A, ZAR1,
CLSPN, DYNC1LI1, DSCR8, SEC13, RARA, MAP3K19, MYO1E, WDR4, NEDD4, NCAPD3, GINS2, H3C1, PTGS2, UBE2D1, KIF12, COP1, H3C13, H1-1, CENPA, RASA1, NDC80, TOP3A, CDK16, TBL1XR1, TBC1D10C,
PPP2R5B, MARCKS, KIF23, CEP126, PTCH1, CBX5, RASSF1, FDXACB1, TMPO, ESPL1, HMGB3, S1PR2, POLE2, SMARCA2, KDELR2, SOX2, DVL2, FAS, LIN52, RACGAP1, WDR59, CDC27, CENPI, PARPBP, CCNG2,
H3C6, MMP11, RNF7, MYO19, PKMYT1, MLH1, RPA3, NF1, POGLUT2, IFIT2, DSCC1, UBE2K, HAUS1, MBP, AXIN1, IMMT, PRIM2, AARS2, TBXT, LMNA, MAST3, TUBGCP3, RNPEP, GINS1, CENPP,
MYO18A, SNRPB, ZWINT, XPO5, H2AJ, CASP2, MYB, FGFR2, ARHGAP6, DSN1, SLC2A8, TOMM34, RDH5, TMEM97, NELFB, H3C14, NOP58, PIMREG, HRAS, TBCD, FEN1, DLGAP2, KLC3, ILF2, DUSP12,
TUBB8, GDF3, BRAP, CDK17, RNF182, ECT2, GMDS, DNAJC6, AR, PTTG1, PTTG2, CDCA4, PHGDH, KIF11, HDAC11, IFIH1, FBXW7, NPM1, IGFBP7, SETD2, COL1A2, RNASEH2B, BRIX1, CTNNAL1, USF2,
DCTN2, CDK2AP1, LBR, TUBGCP2, TMTC4, CDT1, USP1, ACTB, KLF4, CDK19, CKAP2, STK11, GDF15, CCNA1, JPT2, ERBB2, DNAJC11, CDC20, NUF2, CLASP1, SUMO2, MYBL1, HJURP, REC8, PKLR,
PARP1, RPA2, CENPH, TBX15, RRM1, SCUBE2, ACTG1, PTK7, BBS4, TTC32, NANOG, MYO5C, MAPK6, CDK14, PALS2, NCAPH, PPP2R5E, AHCTF1, TNS1, TBX18, MTHFD2, TBCE, NDE1, PMS1, FMNL1,
ZC3H8, SART3, ETV4, CCNJL, VPS11, CTBP2, ANP32B, CHRAC1, CBX2, CENPK, KIF1A, CPLX2, AURKA, CFLAR, MALL, HSP90AA1, TCEAL9, MUTYH, TNNT1, KIF3C, SETMAR, RAD9A, REV1, ATR, TEP1,
TRIM32, MKI67, MYH2, POU5F1, MACROH2A2, NCAPH2, PPP1R7, PLCL1, CDK18, TBC1D2B, NUP205, LATS2, PDS5A, LEF1, ADAMDEC1, NEK7, APAF1, KIF13B, WEE2, AURKB, MYO9B, POTEJ, LRP8, CMC2, SKA3,
STARD9, AXL, BMP4, ZSCAN5B, ALB, BPTF, ASF1B, TARS1, RGPD5, CENPQ, PSAT1, ORC3, CD8A, ACTL6B, IL21R, NMU, RNF8, KIF27, LIMS3, TFAM, TBL1X, ERMAP, CENPL, ANAPC7, RAD54B,
ILK, CDKN2D, KPNA7, FANCI, FOXO3, PTPA, NUP37, MYH13, MCM8, KPNB1, DNAI4, H1-10, BCL2L12, SPDL1, H2BC18, PPIL1, URM1, CDCA8, USP22, H2AB3, HEY1, NUMA1, CCND2, OGT, SSRP1,
CCNI2, RUMY4, PYCR1, CPAP, AKAP17A, SRPK1, H4C4
